microRNA set: ribonucleoprotein complex (GO:1990904) (part 1 of 2)
Species: Homo sapiens
Database: miEAA, GO Annotations indirect mature

microRNAs (1817):
hsa-let-7a-2-3p, hsa-let-7a-3p, hsa-let-7a-5p, hsa-let-7b-3p, hsa-let-7b-5p, hsa-let-7c-3p, hsa-let-7c-5p, hsa-let-7d-3p, hsa-let-7d-5p, hsa-let-7e-5p, hsa-let-7f-1-3p, hsa-let-7f-2-3p, hsa-let-7f-5p, hsa-let-7g-3p, hsa-let-7g-5p, hsa-let-7i-3p, hsa-let-7i-5p, hsa-miR-1-3p, hsa-miR-1-5p, hsa-miR-100-3p, hsa-miR-100-5p, hsa-miR-101-3p, hsa-miR-101-5p, hsa-miR-103a-2-5p, hsa-miR-103a-3p,
hsa-miR-105-5p, hsa-miR-106a-3p, hsa-miR-106a-5p, hsa-miR-106b-3p, hsa-miR-106b-5p, hsa-miR-107, hsa-miR-10a-5p, hsa-miR-10b-3p, hsa-miR-10b-5p, hsa-miR-1179, hsa-miR-1180-3p, hsa-miR-1180-5p, hsa-miR-1183, hsa-miR-1184, hsa-miR-1185-1-3p, hsa-miR-1185-2-3p, hsa-miR-1185-5p, hsa-miR-1193, hsa-miR-1197, hsa-miR-1199-5p, hsa-miR-1200, hsa-miR-1203, hsa-miR-1205, hsa-miR-1206, hsa-miR-1207-5p,
hsa-miR-1208, hsa-miR-122-5p, hsa-miR-1224-3p, hsa-miR-1224-5p, hsa-miR-1226-3p, hsa-miR-1226-5p, hsa-miR-1227-3p, hsa-miR-1228-3p, hsa-miR-1229-3p, hsa-miR-122b-3p, hsa-miR-122b-5p, hsa-miR-1231, hsa-miR-1233-5p, hsa-miR-1236-3p, hsa-miR-1237-3p, hsa-miR-1238-3p, hsa-miR-124-3p, hsa-miR-124-5p, hsa-miR-1243, hsa-miR-1244, hsa-miR-1245a, hsa-miR-1245b-3p, hsa-miR-1246, hsa-miR-1248, hsa-miR-1249-3p,
hsa-miR-1249-5p, hsa-miR-1250-3p, hsa-miR-1250-5p, hsa-miR-1251-5p, hsa-miR-1252-3p, hsa-miR-1252-5p, hsa-miR-1253, hsa-miR-1255a, hsa-miR-1255b-5p, hsa-miR-1256, hsa-miR-1257, hsa-miR-125a-3p, hsa-miR-125a-5p, hsa-miR-125b-2-3p, hsa-miR-125b-5p, hsa-miR-126-3p, hsa-miR-126-5p, hsa-miR-1260a, hsa-miR-1260b, hsa-miR-1262, hsa-miR-1264, hsa-miR-1266-3p, hsa-miR-1266-5p, hsa-miR-1267, hsa-miR-127-5p,
hsa-miR-1270, hsa-miR-1271-3p, hsa-miR-1271-5p, hsa-miR-1272, hsa-miR-1273h-5p, hsa-miR-1275, hsa-miR-1276, hsa-miR-1277-3p, hsa-miR-1277-5p, hsa-miR-1278, hsa-miR-1279, hsa-miR-128-3p, hsa-miR-1283, hsa-miR-1285-3p, hsa-miR-1285-5p, hsa-miR-1286, hsa-miR-1287-5p, hsa-miR-129-1-3p, hsa-miR-129-2-3p, hsa-miR-129-5p, hsa-miR-1290, hsa-miR-1291, hsa-miR-1292-5p, hsa-miR-1293, hsa-miR-1294,
hsa-miR-1295a, hsa-miR-1295b-5p, hsa-miR-1296-5p, hsa-miR-1297, hsa-miR-1298-3p, hsa-miR-1299, hsa-miR-1301-3p, hsa-miR-1301-5p, hsa-miR-1302, hsa-miR-1303, hsa-miR-1304-3p, hsa-miR-1304-5p, hsa-miR-1307-3p, hsa-miR-130a-3p, hsa-miR-130a-5p, hsa-miR-130b-3p, hsa-miR-130b-5p, hsa-miR-132-3p, hsa-miR-1321, hsa-miR-1323, hsa-miR-1324, hsa-miR-133a-5p, hsa-miR-133b, hsa-miR-134-5p, hsa-miR-1343-3p,
hsa-miR-1343-5p, hsa-miR-135b-3p, hsa-miR-136-5p, hsa-miR-137-3p, hsa-miR-138-2-3p, hsa-miR-138-5p, hsa-miR-139-3p, hsa-miR-139-5p, hsa-miR-140-3p, hsa-miR-140-5p, hsa-miR-141-3p, hsa-miR-141-5p, hsa-miR-142-3p, hsa-miR-142-5p, hsa-miR-143-3p, hsa-miR-143-5p, hsa-miR-144-3p, hsa-miR-145-3p, hsa-miR-145-5p, hsa-miR-1468-3p, hsa-miR-146a-3p, hsa-miR-146a-5p, hsa-miR-146b-5p, hsa-miR-148a-3p, hsa-miR-148b-3p,
hsa-miR-149-3p, hsa-miR-149-5p, hsa-miR-150-3p, hsa-miR-150-5p, hsa-miR-151a-5p, hsa-miR-151b, hsa-miR-152-3p, hsa-miR-153-3p, hsa-miR-153-5p, hsa-miR-1537-3p, hsa-miR-1537-5p, hsa-miR-1538, hsa-miR-154-5p, hsa-miR-155-3p, hsa-miR-155-5p, hsa-miR-15a-5p, hsa-miR-15b-5p, hsa-miR-16-1-3p, hsa-miR-16-2-3p, hsa-miR-16-5p, hsa-miR-17-3p, hsa-miR-17-5p, hsa-miR-181a-2-3p, hsa-miR-181a-5p, hsa-miR-181b-2-3p,
hsa-miR-181b-3p, hsa-miR-181b-5p, hsa-miR-181c-3p, hsa-miR-181c-5p, hsa-miR-181d-5p, hsa-miR-182-3p, hsa-miR-182-5p, hsa-miR-1827, hsa-miR-183-3p, hsa-miR-183-5p, hsa-miR-184, hsa-miR-185-5p, hsa-miR-186-5p, hsa-miR-187-5p, hsa-miR-188-3p, hsa-miR-188-5p, hsa-miR-18a-3p, hsa-miR-18a-5p, hsa-miR-18b-3p, hsa-miR-18b-5p, hsa-miR-1909-3p, hsa-miR-190a-3p, hsa-miR-191-3p, hsa-miR-191-5p, hsa-miR-1910-3p,
hsa-miR-1910-5p, hsa-miR-1911-5p, hsa-miR-1912-3p, hsa-miR-1913, hsa-miR-1914-3p, hsa-miR-1914-5p, hsa-miR-1915-3p, hsa-miR-192-3p, hsa-miR-192-5p, hsa-miR-193a-3p, hsa-miR-193a-5p, hsa-miR-193b-3p, hsa-miR-193b-5p, hsa-miR-194-5p, hsa-miR-195-3p, hsa-miR-195-5p, hsa-miR-196a-3p, hsa-miR-196a-5p, hsa-miR-196b-3p, hsa-miR-196b-5p, hsa-miR-197-3p, hsa-miR-1976, hsa-miR-198, hsa-miR-19a-3p, hsa-miR-19a-5p,
hsa-miR-19b-1-5p, hsa-miR-19b-2-5p, hsa-miR-19b-3p, hsa-miR-200a-3p, hsa-miR-200a-5p, hsa-miR-200b-3p, hsa-miR-200b-5p, hsa-miR-200c-3p, hsa-miR-200c-5p, hsa-miR-202-3p, hsa-miR-202-5p, hsa-miR-203a-3p, hsa-miR-203b-3p, hsa-miR-204-3p, hsa-miR-204-5p, hsa-miR-205-3p, hsa-miR-205-5p, hsa-miR-2052, hsa-miR-2053, hsa-miR-206, hsa-miR-208a-3p, hsa-miR-208a-5p, hsa-miR-208b-3p, hsa-miR-208b-5p, hsa-miR-20a-5p,
hsa-miR-20b-3p, hsa-miR-20b-5p, hsa-miR-21-3p, hsa-miR-21-5p, hsa-miR-210-3p, hsa-miR-211-5p, hsa-miR-2110, hsa-miR-2113, hsa-miR-2114-3p, hsa-miR-2114-5p, hsa-miR-2115-3p, hsa-miR-2115-5p, hsa-miR-2116-3p, hsa-miR-2117, hsa-miR-212-3p, hsa-miR-212-5p, hsa-miR-214-3p, hsa-miR-214-5p, hsa-miR-215-5p, hsa-miR-216a-3p, hsa-miR-216a-5p, hsa-miR-216b-3p, hsa-miR-216b-5p, hsa-miR-218-2-3p, hsa-miR-218-5p,
hsa-miR-219a-2-3p, hsa-miR-219b-3p, hsa-miR-219b-5p, hsa-miR-22-3p, hsa-miR-22-5p, hsa-miR-221-3p, hsa-miR-221-5p, hsa-miR-222-3p, hsa-miR-222-5p, hsa-miR-223-3p, hsa-miR-223-5p, hsa-miR-224-3p, hsa-miR-224-5p, hsa-miR-2276-5p, hsa-miR-2277-3p, hsa-miR-2278, hsa-miR-2355-3p, hsa-miR-2355-5p, hsa-miR-23a-3p, hsa-miR-23b-3p, hsa-miR-23c, hsa-miR-24-3p, hsa-miR-2467-3p, hsa-miR-25-3p, hsa-miR-25-5p,
hsa-miR-2681-3p, hsa-miR-2681-5p, hsa-miR-2682-3p, hsa-miR-2682-5p, hsa-miR-26a-1-3p, hsa-miR-26a-2-3p, hsa-miR-26a-5p, hsa-miR-26b-5p, hsa-miR-27a-3p, hsa-miR-27b-3p, hsa-miR-27b-5p, hsa-miR-28-5p, hsa-miR-296-3p, hsa-miR-296-5p, hsa-miR-298, hsa-miR-299-3p, hsa-miR-299-5p, hsa-miR-29a-3p, hsa-miR-29b-1-5p, hsa-miR-29b-2-5p, hsa-miR-29b-3p, hsa-miR-29c-3p, hsa-miR-301a-3p, hsa-miR-301a-5p, hsa-miR-301b-3p,
hsa-miR-301b-5p, hsa-miR-302a-3p, hsa-miR-302a-5p, hsa-miR-302b-3p, hsa-miR-302c-3p, hsa-miR-302c-5p, hsa-miR-302d-3p, hsa-miR-302e, hsa-miR-302f, hsa-miR-3064-3p, hsa-miR-3064-5p, hsa-miR-3065-3p, hsa-miR-3074-5p, hsa-miR-30a-3p, hsa-miR-30a-5p, hsa-miR-30b-3p, hsa-miR-30b-5p, hsa-miR-30c-1-3p, hsa-miR-30c-2-3p, hsa-miR-30c-5p, hsa-miR-30d-3p, hsa-miR-30d-5p, hsa-miR-30e-3p, hsa-miR-30e-5p, hsa-miR-31-3p,
hsa-miR-31-5p, hsa-miR-3115, hsa-miR-3117-3p, hsa-miR-3118, hsa-miR-3120-3p, hsa-miR-3120-5p, hsa-miR-3121-3p, hsa-miR-3121-5p, hsa-miR-3122, hsa-miR-3123, hsa-miR-3124-3p, hsa-miR-3125, hsa-miR-3127-3p, hsa-miR-3133, hsa-miR-3135b, hsa-miR-3137, hsa-miR-3139, hsa-miR-3140-3p, hsa-miR-3143, hsa-miR-3144-5p, hsa-miR-3145-5p, hsa-miR-3147, hsa-miR-3148, hsa-miR-3149, hsa-miR-3150a-3p,
hsa-miR-3150b-3p, hsa-miR-3151-5p, hsa-miR-3152-5p, hsa-miR-3153, hsa-miR-3154, hsa-miR-3156-3p, hsa-miR-3156-5p, hsa-miR-3157-3p, hsa-miR-3157-5p, hsa-miR-3158-5p, hsa-miR-3160-3p, hsa-miR-3163, hsa-miR-3164, hsa-miR-3165, hsa-miR-3166, hsa-miR-3169, hsa-miR-3170, hsa-miR-3173-3p, hsa-miR-3173-5p, hsa-miR-3174, hsa-miR-3175, hsa-miR-3176, hsa-miR-3178, hsa-miR-3179, hsa-miR-3180-5p,
hsa-miR-3182, hsa-miR-3183, hsa-miR-3184-3p, hsa-miR-3185, hsa-miR-3187-3p, hsa-miR-3187-5p, hsa-miR-3189-3p, hsa-miR-3189-5p, hsa-miR-3190-3p, hsa-miR-3190-5p, hsa-miR-3191-5p, hsa-miR-3192-5p, hsa-miR-3194-3p, hsa-miR-3194-5p, hsa-miR-3197, hsa-miR-3199, hsa-miR-32-3p, hsa-miR-32-5p, hsa-miR-3200-3p, hsa-miR-3200-5p, hsa-miR-3201, hsa-miR-3202, hsa-miR-320a-3p, hsa-miR-320b, hsa-miR-320c,
hsa-miR-320d, hsa-miR-320e, hsa-miR-323a-3p, hsa-miR-323a-5p, hsa-miR-323b-5p, hsa-miR-324-3p, hsa-miR-324-5p, hsa-miR-325, hsa-miR-326, hsa-miR-328-3p, hsa-miR-329-3p, hsa-miR-329-5p, hsa-miR-330-3p, hsa-miR-330-5p, hsa-miR-331-3p, hsa-miR-331-5p, hsa-miR-335-3p, hsa-miR-335-5p, hsa-miR-337-3p, hsa-miR-338-5p, hsa-miR-339-5p, hsa-miR-33a-3p, hsa-miR-33a-5p, hsa-miR-33b-5p, hsa-miR-340-5p,
hsa-miR-342-3p, hsa-miR-342-5p, hsa-miR-345-5p, hsa-miR-346, hsa-miR-34a-3p, hsa-miR-34a-5p, hsa-miR-34b-3p, hsa-miR-34b-5p, hsa-miR-34c-3p, hsa-miR-34c-5p, hsa-miR-3529-3p, hsa-miR-3529-5p, hsa-miR-3605-3p, hsa-miR-3605-5p, hsa-miR-3606-5p, hsa-miR-3609, hsa-miR-361-3p, hsa-miR-361-5p, hsa-miR-3611, hsa-miR-3612, hsa-miR-3613-3p, hsa-miR-3613-5p, hsa-miR-3614-3p, hsa-miR-3614-5p, hsa-miR-3615,
hsa-miR-3616-3p, hsa-miR-3616-5p, hsa-miR-3617-3p, hsa-miR-3619-3p, hsa-miR-3619-5p, hsa-miR-362-3p, hsa-miR-3620-3p, hsa-miR-3622a-3p, hsa-miR-3622b-3p, hsa-miR-3622b-5p, hsa-miR-363-3p, hsa-miR-363-5p, hsa-miR-3646, hsa-miR-3649, hsa-miR-3650, hsa-miR-3651, hsa-miR-3652, hsa-miR-3654, hsa-miR-3657, hsa-miR-3658, hsa-miR-365a-3p, hsa-miR-365a-5p, hsa-miR-365b-3p, hsa-miR-365b-5p, hsa-miR-3660,
hsa-miR-3661, hsa-miR-3662, hsa-miR-3663-3p, hsa-miR-3663-5p, hsa-miR-3664-3p, hsa-miR-3664-5p, hsa-miR-3666, hsa-miR-3667-3p, hsa-miR-3667-5p, hsa-miR-3668, hsa-miR-367-3p, hsa-miR-367-5p, hsa-miR-3671, hsa-miR-3672, hsa-miR-3674, hsa-miR-3677-5p, hsa-miR-3678-3p, hsa-miR-3678-5p, hsa-miR-3679-3p, hsa-miR-3679-5p, hsa-miR-3680-3p, hsa-miR-3680-5p, hsa-miR-3681-3p, hsa-miR-3682-3p, hsa-miR-3684,
hsa-miR-3685, hsa-miR-3686, hsa-miR-3688-3p, hsa-miR-3688-5p, hsa-miR-3689a-3p, hsa-miR-3689a-5p, hsa-miR-3689b-3p, hsa-miR-3689b-5p, hsa-miR-3689c, hsa-miR-3689d, hsa-miR-3689e, hsa-miR-3689f, hsa-miR-3690, hsa-miR-3691-3p, hsa-miR-3691-5p, hsa-miR-3692-3p, hsa-miR-3692-5p, hsa-miR-370-3p, hsa-miR-370-5p, hsa-miR-3714, hsa-miR-371a-5p, hsa-miR-371b-5p, hsa-miR-372-3p, hsa-miR-372-5p, hsa-miR-373-3p,
hsa-miR-373-5p, hsa-miR-374a-3p, hsa-miR-374a-5p, hsa-miR-374b-3p, hsa-miR-374c-5p, hsa-miR-375-3p, hsa-miR-376a-2-5p, hsa-miR-376a-3p, hsa-miR-376a-5p, hsa-miR-376b-3p, hsa-miR-376c-3p, hsa-miR-377-3p, hsa-miR-377-5p, hsa-miR-378a-3p, hsa-miR-378a-5p, hsa-miR-378b, hsa-miR-378c, hsa-miR-378d, hsa-miR-378e, hsa-miR-378f, hsa-miR-378g, hsa-miR-378h, hsa-miR-378i, hsa-miR-379-5p, hsa-miR-380-3p,
hsa-miR-380-5p, hsa-miR-382-3p, hsa-miR-382-5p, hsa-miR-383-3p, hsa-miR-383-5p, hsa-miR-3908, hsa-miR-3910, hsa-miR-3912-3p, hsa-miR-3912-5p, hsa-miR-3913-5p, hsa-miR-3915, hsa-miR-3916, hsa-miR-3918, hsa-miR-3919, hsa-miR-3921, hsa-miR-3922-3p, hsa-miR-3922-5p, hsa-miR-3924, hsa-miR-3925-3p, hsa-miR-3925-5p, hsa-miR-3926, hsa-miR-3927-3p, hsa-miR-3927-5p, hsa-miR-3928-3p, hsa-miR-3929,
hsa-miR-3934-5p, hsa-miR-3935, hsa-miR-3937, hsa-miR-3940-5p, hsa-miR-3941, hsa-miR-3942-3p, hsa-miR-3942-5p, hsa-miR-3944-5p, hsa-miR-3945, hsa-miR-3960, hsa-miR-3973, hsa-miR-3974, hsa-miR-3975, hsa-miR-3976, hsa-miR-3977, hsa-miR-3978, hsa-miR-409-3p, hsa-miR-409-5p, hsa-miR-410-3p, hsa-miR-410-5p, hsa-miR-411-5p, hsa-miR-412-3p, hsa-miR-421, hsa-miR-422a, hsa-miR-423-3p,
hsa-miR-423-5p, hsa-miR-424-5p, hsa-miR-425-3p, hsa-miR-425-5p, hsa-miR-4252, hsa-miR-4255, hsa-miR-4256, hsa-miR-4259, hsa-miR-4260, hsa-miR-4261, hsa-miR-4262, hsa-miR-4263, hsa-miR-4264, hsa-miR-4265, hsa-miR-4266, hsa-miR-4267, hsa-miR-4268, hsa-miR-4270, hsa-miR-4271, hsa-miR-4272, hsa-miR-4274, hsa-miR-4275, hsa-miR-4276, hsa-miR-4277, hsa-miR-4279,
hsa-miR-4280, hsa-miR-4282, hsa-miR-4284, hsa-miR-4286, hsa-miR-4287, hsa-miR-4288, hsa-miR-4289, hsa-miR-429, hsa-miR-4291, hsa-miR-4292, hsa-miR-4293, hsa-miR-4295, hsa-miR-4296, hsa-miR-4297, hsa-miR-4298, hsa-miR-4300, hsa-miR-4301, hsa-miR-4302, hsa-miR-4303, hsa-miR-4306, hsa-miR-4307, hsa-miR-4308, hsa-miR-4310, hsa-miR-4311, hsa-miR-4312,
hsa-miR-4313, hsa-miR-4314, hsa-miR-4316, hsa-miR-4317, hsa-miR-4318, hsa-miR-4319, hsa-miR-432-3p, hsa-miR-4320, hsa-miR-4321, hsa-miR-4322, hsa-miR-4323, hsa-miR-4324, hsa-miR-4325, hsa-miR-4326, hsa-miR-4328, hsa-miR-4329, hsa-miR-4330, hsa-miR-4418, hsa-miR-4420, hsa-miR-4421, hsa-miR-4423-3p, hsa-miR-4423-5p, hsa-miR-4424, hsa-miR-4425, hsa-miR-4428,
hsa-miR-4429, hsa-miR-4430, hsa-miR-4432, hsa-miR-4433a-3p, hsa-miR-4433a-5p, hsa-miR-4433b-5p, hsa-miR-4434, hsa-miR-4435, hsa-miR-4436b-3p, hsa-miR-4436b-5p, hsa-miR-4437, hsa-miR-4438, hsa-miR-4441, hsa-miR-4444, hsa-miR-4446-3p, hsa-miR-4446-5p, hsa-miR-4447, hsa-miR-4450, hsa-miR-4451, hsa-miR-4452, hsa-miR-4453, hsa-miR-4455, hsa-miR-4457, hsa-miR-4458, hsa-miR-4463,
hsa-miR-4464, hsa-miR-4465, hsa-miR-4467, hsa-miR-4468, hsa-miR-4472, hsa-miR-4473, hsa-miR-4474-3p, hsa-miR-4476, hsa-miR-4477a, hsa-miR-4478, hsa-miR-448, hsa-miR-4481, hsa-miR-4483, hsa-miR-4484, hsa-miR-4486, hsa-miR-4487, hsa-miR-4490, hsa-miR-4493, hsa-miR-4494, hsa-miR-4495, hsa-miR-4496, hsa-miR-449a, hsa-miR-449b-3p, hsa-miR-449b-5p, hsa-miR-449c-3p,
hsa-miR-449c-5p, hsa-miR-4500, hsa-miR-4502, hsa-miR-4503, hsa-miR-4504, hsa-miR-4505, hsa-miR-4506, hsa-miR-4507, hsa-miR-4509, hsa-miR-450a-1-3p, hsa-miR-450a-2-3p, hsa-miR-450a-5p, hsa-miR-450b-3p, hsa-miR-450b-5p, hsa-miR-4510, hsa-miR-4511, hsa-miR-4514, hsa-miR-4516, hsa-miR-4517, hsa-miR-4518, hsa-miR-4519, hsa-miR-452-3p, hsa-miR-452-5p, hsa-miR-4520-2-3p, hsa-miR-4520-3p,
hsa-miR-4521, hsa-miR-4522, hsa-miR-4523, hsa-miR-4524a-3p, hsa-miR-4524a-5p, hsa-miR-4524b-3p, hsa-miR-4524b-5p, hsa-miR-4525, hsa-miR-4526, hsa-miR-4528, hsa-miR-4529-3p, hsa-miR-4529-5p, hsa-miR-4530, hsa-miR-4531, hsa-miR-4533, hsa-miR-4534, hsa-miR-4535, hsa-miR-4536-3p, hsa-miR-4536-5p, hsa-miR-4537, hsa-miR-4538, hsa-miR-4539, hsa-miR-454-3p, hsa-miR-454-5p, hsa-miR-455-3p,
hsa-miR-455-5p, hsa-miR-4632-5p, hsa-miR-4635, hsa-miR-4638-3p, hsa-miR-4638-5p, hsa-miR-4639-3p, hsa-miR-4639-5p, hsa-miR-4640-5p, hsa-miR-4641, hsa-miR-4642, hsa-miR-4643, hsa-miR-4644, hsa-miR-4645-3p, hsa-miR-4646-3p, hsa-miR-4646-5p, hsa-miR-4648, hsa-miR-4649-3p, hsa-miR-4649-5p, hsa-miR-4650-3p, hsa-miR-4650-5p, hsa-miR-4651, hsa-miR-4652-3p, hsa-miR-4652-5p, hsa-miR-4653-5p, hsa-miR-4654,
hsa-miR-4659a-3p, hsa-miR-4659b-3p, hsa-miR-466, hsa-miR-4661-3p, hsa-miR-4662a-5p, hsa-miR-4663, hsa-miR-4664-5p, hsa-miR-4665-5p, hsa-miR-4666a-5p, hsa-miR-4666b, hsa-miR-4667-5p, hsa-miR-4668-3p, hsa-miR-4668-5p, hsa-miR-4670-3p, hsa-miR-4671-3p, hsa-miR-4672, hsa-miR-4674, hsa-miR-4675, hsa-miR-4676-3p, hsa-miR-4677-3p, hsa-miR-4679, hsa-miR-4680-3p, hsa-miR-4681, hsa-miR-4682, hsa-miR-4684-3p,
hsa-miR-4684-5p, hsa-miR-4685-3p, hsa-miR-4685-5p, hsa-miR-4687-5p, hsa-miR-4689, hsa-miR-4690-3p, hsa-miR-4690-5p, hsa-miR-4692, hsa-miR-4693-5p, hsa-miR-4694-3p, hsa-miR-4695-3p, hsa-miR-4695-5p, hsa-miR-4696, hsa-miR-4697-3p, hsa-miR-4698, hsa-miR-4699-3p, hsa-miR-4699-5p, hsa-miR-4700-3p, hsa-miR-4700-5p, hsa-miR-4701-3p, hsa-miR-4701-5p, hsa-miR-4703-3p, hsa-miR-4703-5p, hsa-miR-4704-3p, hsa-miR-4704-5p,
hsa-miR-4705, hsa-miR-4707-3p, hsa-miR-4708-5p, hsa-miR-4709-3p, hsa-miR-4709-5p, hsa-miR-4710, hsa-miR-4711-3p, hsa-miR-4713-5p, hsa-miR-4714-3p, hsa-miR-4714-5p, hsa-miR-4715-3p, hsa-miR-4715-5p, hsa-miR-4716-3p, hsa-miR-4716-5p, hsa-miR-4717-3p, hsa-miR-4717-5p, hsa-miR-4718, hsa-miR-4719, hsa-miR-4720-3p, hsa-miR-4720-5p, hsa-miR-4721, hsa-miR-4722-3p, hsa-miR-4722-5p, hsa-miR-4723-3p, hsa-miR-4723-5p
